Compound: Tipranavir
Species: Homo sapiens
Database: DSigDB
Evidence: approved drug, PubChem bioassay activity

Targets (2):
- NR3C1 (nuclear receptor subfamily 3 group C member 1)
- PGA5 (pepsinogen A5): Ki 2.0 uM
